Disease: recessive intellectual disability-motor dysfunction-multiple joint contractures syndrome
Species: Homo sapiens
Database: GenCC gene-disease validity submissions
Identifier: MONDO:0017232

Genes (1):
- ERLIN2 (ER lipid raft associated 2): supportive (autosomal recessive, Orphanet) PMID:21330303
